GO term: positive regulation of CD4-positive, alpha-beta T cell differentiation
Species: Canis lupus familiaris
Database: Gene Ontology annotations
Description: Any process that activates or increases the frequency, rate or extent of CD4-positive, alpha-beta T cell differentiation.
Identifier: GO:0043372
Synonyms: positive regulation of CD4-positive T lymphocyte differentiation; positive regulation of CD4-positive T-cell differentiation; positive regulation of CD4-positive T-lymphocyte differentiation; positive regulation of CD4-positive, alpha beta T cell differentiation; positive regulation of CD4-positive, alpha beta T lymphocyte differentiation; positive regulation of CD4-positive, alpha beta T-cell differentiation
Parent terms: is a regulation of CD4-positive, alpha-beta T cell differentiation; is a positive regulation of alpha-beta T cell differentiation; is a positive regulation of CD4-positive, alpha-beta T cell activation
Regulates: positively regulates CD4-positive, alpha-beta T cell differentiation
Child terms with annotated genes: positive regulation of T-helper cell differentiation (9)
Aspect: biological process
Evidence codes: IEA electronic annotation

Genes annotated directly (2):
- AP3B1 (adaptor related protein complex 3 subunit beta 1): involved in, IEA
- ZBTB7B (zinc finger and BTB domain containing 7B): involved in, IEA

Further genes annotated to more specific terms (9):
- NFKBIZ (NFKB inhibitor zeta)
- MALT1 (MALT1 paracaspase)
- ANXA1 (annexin A1)
- EP300 (E1A binding protein p300)
- SOCS5 (suppressor of cytokine signaling 5)
- BRD2 (bromodomain containing 2)
- PRKCZ (protein kinase C zeta)
- IL23A (interleukin 23 subunit alpha)
- RARA (retinoic acid receptor alpha)
